# NU6027

Organism: Homo sapiens
Source: DSigDB
Evidence: PubChem bioassay activity

Targets (7):
- MTOR (mechanistic target of rapamycin kinase): Potency 14.6892 uM
- TDP1 (tyrosyl-DNA phosphodiesterase 1): Potency 7.3078 uM; Potency 11.5821 uM
- GFER (growth factor, augmenter of liver regeneration)
- HCRTR1 (hypocretin receptor 1)
- ATAD5 (ATPase family AAA domain containing 5): Potency 18.3489 uM
- MDM2 (MDM2 proto-oncogene)
- MDM4 (MDM4 regulator of p53)
